# isopentenyl diphosphate biosynthetic process, mevalonate pathway

Organism: Candida tropicalis MYA-3404
Source: Gene Ontology annotations
Aspect: biological process
Evidence codes: IEA electronic annotation

The chemical reactions and pathways resulting in the formation of isopentenyl diphosphate, via the intermediate mevalonate. This pathway converts acetate, in the form of acetyl-CoA, to isopentenyl diphosphate (IPP), the fundamental unit in isoprenoid biosynthesis, through a series of mevalonate intermediates.

Genes annotated directly (1):
- MVD (diphosphomevalonate decarboxylase): acts upstream of or within, IEA

Identifier: GO:0019287
Synonyms: Ac-MVA pathway; acetate-mevalonate pathway; isopentenyl diphosphate anabolism, mevalonate pathway; isopentenyl diphosphate biosynthetic process via mevalonate; isopentenyl diphosphate formation, mevalonate pathway; isopentenyl diphosphate synthesis, mevalonate pathway
Parent terms: is a acetyl-CoA metabolic process; is a isopentenyl diphosphate biosynthetic process
